Organism: Homo sapiens
Source: ChEA3 tissue library, innate immunity
Content: genes co-expressed with the factor in samples of this tissue

Co-expressed genes (300):
SETP11, APOB, FBXO27, DNAJC19P5, RP11-324J13.3, FAM86C2P, RP11-574M7.1, CELP, ERICH5, RP11-306K13.1, AC079753.4, RPS4XP5, IQCF3, OR4P4, RP11-294C11.10, SLCO6A1, TPTE, MTCYBP8, RP11-505K1.1, FAM186A, TCERG1L, MTCYBP3, MTHFD2P7, SPMAP2, RP11-536C10.2,
AC009299.4, OR5AR1, ALG11, OR2J2, FAR2P1, CTD-3051L14.14, MTATP6P4, ANKRD36BP2, RP11-526A4.1, ZNF519, DNAH6, SLC38A11, LRRD1, MTCYBP13, DNM1P46, DOCK9, RP11-144G6.13, FAM30B, SCGB3A2, CUBNP3, WASHC2FP, SPTLC3, AP000687.1, FBXO15, UBE2V2P2,
CT476828.11, CT476828.22, OCLN, AC013403.13, RP11-928F19.3, OR11J5P, AF121897.4, COX5BP8, RP11-627K11.3, ZNF500, OR5M14P, OR1N2, KRT18P40, TAS2R40, CCDC171, MS4A8, YWHAEP3, RARRES2P10, RP11-169K19.1, CHAT, RP5-827A12.2, AC006499.3, LL22NC03-84E4.13, RP11-120I21.3, AC125238.3,
RP11-810H18.1, BNIP3P10, ZNF652P1, CTD-2272D18.2, AC007327.6, RP11-98H4.4, HHLA1, RP11-613H2.1, CARD18, MKRN9P, AC018442.1, STX8P1, DNAJC19P4, RP11-32P22.1, HSPE1P11, RP11-556O9.4, RP11-90P5.1, RANP8, ERVV-2, RP11-813P10.1, C11orf16, PPP1R12BP1, RP11-471L13.3, KCNJ18, RPS21P1,
ITGB6, GTF2IP23, FREM3, TRBV8-2, RPL12P11, ADGRF2P, ARGFXP1, IGHVIII-13-1, HNRNPA3P11, ART2P, PDZK1P1, GTPBP3, RP11-57C19.6, ZNF345, XXBAC-B562F10.11, MAGEB10, ATXN3, CTC-329H14.1, PPY, CFAP20DC, MUC12, GABRP, OR9L1P, RP11-819M15.1, LAMTOR5P1,
RPS3AP34, CENPVL1, RP11-141O19.1, TRGJP1, SPATA31D5P, TAS2R31, MTCO1P48, MTRFR, CNR2, PTTG2, LRIT3, POU2F3, CFAP47, RP11-766F14.2, ZNF611, HCG9P5, AC007256.5, PAX6, SRP68P2, AL596220.1, CCER1, SMCO1, FUT3, GUCA1B, SPATA31D4,
GOLGA6L7, RP1-151B14.9, ATP5F1AP10, RIC3, UPP2, TLL1, RP1-228P16.7, SLC9B1P4, SPATA31D1, DEFB106B, CTD-2345M20.2, LDHAL6EP, ZNF676, PLA2G10, AC026369.1, ABHD12B, DEFB128, HMGN2P11, RP11-536C10.20, DSG4, RP11-404K5.2, CYCSP42, AC105342.1, ANKRD18CP, GRAMD4P7,
TMPRSS11GP, CTD-2026G22.1, RP11-216M21.4, RP11-440D17.6, DDHD1, FOXD4L4, PGAM1P7, HTR1D, TCP11, DPRX, GRXCR1, OR2K2, AC016561.1, ISCA1P2, FAM110C, PAX1, RSL24D1P11, COPS5P1, KRT8P44, AP004289.1, AC006366.3, RBMY2BP, RP11-1079K10.1, MTATP6P27, RP6-22P16.1,
RBMY2CP, RBMY2DP, RBMY2AP, ELOBP4, MAS1LP1, KRTAP9-1, MTCO1P17, RP11-54I5.1, SAR1AP3, DEFB122, FRG2KP, CTB-25J19.1, CH17-13I23.1, CH507-210P18.3, CILP, KRT35, OR7E111P, LRRK1, ATP12A, ZNF90P1, SRP72P2, SIGLECL1, RPL7P56, RTP1, RPL13P4,
RPL12P42, CFL1P6, MTND5P6, DGCR5, OR10AE1P, RNF17, KRT8P26, RP11-390P2.2, CNTNAP3P5, HSPB9, MTND6P16, RP11-350E12.5, CTC-448F2.6, NHP2P1, GOLGA8VP, RP11-403I13.4, NBPF7P, RP11-266L9.6, UNC80, CCDC122, CHCHD2P9, ARHGAP28, PTPRQ, R3HDML, TAS2R30,
AC010154.2, SCML2P2, MTCO3P31, AC018717.2, FAM197Y7, TPRXL, ALG1L6P, BTF3P13, NLRP11, TSPY10, C8orf34, TRPV3, RP11-226P1.1, PGAM2, GADL1, PCDHA9, POTEB, XCR1, KRTAP5-11, TMPRSS15, DCDC2B, RPSAP14, SPATA6L, TMEM182, SLC5A11,
RP11-697E2.7, ANGPTL3, CTD-2244C20.1, RP11-23J9.6, GRAMD1C, DNAJA1P5, SDCBPP1, RP11-294C11.2, GSTA5, TCF3P1, LETM1P2, OR14C36, RBMY2FP, AC009237.4, OR52J3, RP11-1109M24.13, CSN3, ERVW-1, ADH1B, PARP15, RP4-800G7.2, TMPRSS2, TYR, CABS1, TLK2P1

Transcription factor: FOXD4L5 (forkhead box D4 like 5)
